Gene set: UMUC1 URINARY TRACT
Species: Homo sapiens
Database: Enrichr library Cancer Cell Line Encyclopedia
Set type: genes highly expressed in a cancer cell line relative to other lines
Resource: https://portals.broadinstitute.org/ccle/home

Genes (152):
BMP3, C2CD4B, FAM217A, TNS4, APOL6, BCAS1, PPBP, LINC00421, EDARADD, ALG12, SACK1A, CLCN1, LILRA3, UPK1A, PLEKHN1, WNT6, EPN1, FGF7, MGAT3, IL17C, HTR7, CYP2S1, NEURL3, ANXA10, DTX2P1-UPK3BP1-PMS2P11,
PRKCG, HSF2BP, SSTR4, ODAPH, LOC100505574, LOC100505709, STUM, PLD2, EPHB6, GKN1, CDC50B, GLRX3, ARL15, MMP28, LOC100131434, SHCBP1L, UPK3B, DEFB129, NECTIN1, DUOX1, PNPLA2, CABP2, MB, LOC389458, TNN,
A4GALT, FABP4, FAM110D, VGLL1, SNX31, B4GALT1, LOC100507221, LHPP, SLC29A3, ABCA2, SMOX, LOC728012, SRC, ITGB6, LPCAT4, ACOXL, FBLN1, LINC00475, UPK1B, NXPH4, CC2D1A, TNNT3, ENTPD3, MAPRE3, ALDH1L1,
LOC100505974, CFAP97D1, DDA1, H1-7, TINCR, CYP4F12, NYX, CST5, SLC1A6, LINC02078, GDPD2, LOC284379, LOC100506769, IVL, PTCRA, SIK1, CALML3, LPIN3, APOA4, PEDS1, PWWP2B, ABCG1, LOC100505835, TRPV6, NOS2,
SNCG, BPIFA3, SH3BP1, LOC100505484, SLC4A9, RAX2, GCOM1, LOC100652931, PHACTR3, ITPKC, LINC00028, TMPRSS4, KRT13, UPK2, SPRR3, OLR1, BRSK1, GJB5, PTPRU, GALNT1, C1QTNF6, ALOX15, PRM3, COL4A6, C4orf17,
AP2A1, SMIM11, NIPAL4, PROM2, GDF2, FLJ31356, PDE6C, PSCA, WNT10A, SCAMP4, CYP11B2, PSD, NETO1, ZNF524, GKN2, GABARAPL3, DLK2, TMEM102, ARHGAP23, VRTN, LOC100505797, RAB11B, PM20D1, SEMA3F, GJB6,
ASCC2, LTB4R2
